# abnormal scapula morphology

Organism: Mus musculus (genes given as human orthologs)
Source: Harmonizome dataset MPO Gene-Phenotype Associations
Set type: phenotype
Association: gene-phenotype associations from phenotyping studies of knockout mice
Measurement: association by various assays depending on phenotype

any structural anomaly of either or both of the large, flat bones of the back part of the shoulder (Mammalian Phenotype Ontology, MP_0000149)

Genes (29):
- CHST11 (carbohydrate sulfotransferase 11)
- LMX1B (LIM homeobox transcription factor 1 beta)
- SOX9 (SRY-box transcription factor 9)
- CACNA1S (calcium voltage-gated channel subunit alpha1 S)
- WNT7A (Wnt family member 7A)
- PBX1 (PBX homeobox 1)
- TRAM2 (translocation associated membrane protein 2)
- FGF10 (fibroblast growth factor 10)
- NPR2 (natriuretic peptide receptor 2)
- CBFB (core-binding factor subunit beta)
- HECTD2 (HECT domain E3 ubiquitin protein ligase 2)
- CBX2 (chromobox 2)
- PAX1 (paired box 1)
- NABP2 (nucleic acid binding protein 2)
- HOXB5 (homeobox B5)
- IHH (Indian hedgehog signaling molecule)
- PDS5B (PDS5 cohesin associated factor B)
- LMNA (lamin A/C)
- BMPER (BMP binding endothelial regulator)
- BPNT2 (3'(2'), 5'-bisphosphate nucleotidase 2)
- SMPD3 (sphingomyelin phosphodiesterase 3)
- TBX15 (T-box transcription factor 15)
- POSTN (periostin)
- PTCH1 (patched 1)
- FOXC1 (forkhead box C1)
- PDGFRA (platelet derived growth factor receptor alpha)
- ZEB1 (zinc finger E-box binding homeobox 1)
- HAPLN1 (hyaluronan and proteoglycan link protein 1)
- FGFR2 (fibroblast growth factor receptor 2)

Link: http://www.informatics.jax.org/searches/Phat.cgi?id=MP:0000149
